resistance to chemicals: increased (L-cycloserine)
Saccharomyces cerevisiae S288C, Saccharomyces Genome Database phenotype annotations

Parent terms: is a resistance to chemicals: increased

Genes whose perturbation gives this phenotype (2):
- SHR3 (Shr3p): unspecified, classical genetics PMID:5541525
- ALE2 (Ale2p): null, classical genetics PMID:26752183
